Gene set: Euchromatin
Species: Homo sapiens
Database: Harmonizome dataset COMPARTMENTS Text-mining Protein Localization Evidence Scores 2025
Description: A dispersed and relatively uncompacted form of chromatin. (Gene Ontology, GO_0000791)
Link: http://amigo.geneontology.org/amigo/term/GO:0000791
Set type: cellular component
Association: protein-cellular component associations from automated text-mining of biomedical literature
Measurement: association by text-mining

Genes (1000):
H3-4, H3-5, H3-7, H2AC20, H2BC21, EHMT2, SUV39H1, CBX5, CTCF, H2AZ1, H4C7, H4C15, HDAC9, DNMT1, H1-0, HDAC1, CBX3, SETDB1, DNMT3A, EHMT1, EZH2, KAT2B, CBX1, DNMT3B, KDM1A,
KAT2A, HDAC2, DOT1L, EP300, CENPA, SETD1A, HNMT, SUV39H2, HDAC3, SMARCA4, SIRT2, MECP2, KAT5, SIRT1, BRD4, SMARCA5, KDM4A, TP53BP1, MYC, TP53, CTCFL, DNMT3L, LMNB1, ATM, KMT2A,
SETD2, TET1, PIWIL1, KDM6B, PIWIL4, POU5F1, ATRX, H2AX, SETD7, KDM6A, SMARCA1, WDR5, NANOG, PSIP1, CHD1, TRIM28, HDAC8, SMARCA2, SUZ12, SRCAP, MDFIC, SOX2, BRD2, RCOR1, LBR,
KDM4B, DAXX, BRCA1, HDAC11, KDM3A, BANF1, CDKN2A, UHRF1, DICER1, TET2, HDAC4, TET3, KDM5A, NSD1, KDM4C, YY1, KMT5B, MACROH2A1, XRCC6, NSD2, KDM5B, KAT6A, PCNA, CAMKMT, KMT5A,
H1-2, ASH2L, RAD21, SETD1B, BRD3, SIRT6, RAD51, KDM5C, GLYATL1, GAPDH, KLF4, LMNB2, PRMT1, PRKDC, KMT5C, BRDT, CREBBP, CARM1, EED, RNF20, ESR1, TDG, KMT2C, RBBP5, KAT8,
EMD, H2AZ2, PRMT5, COMMD3-BMI1, KDM1B, MPHOSPH8, TRDMT1, TBP, CHD3, ASH1L, MDC1, CHD4, LGALS4, H1-4, HOXA9, SETMAR, CPSF6, GTF3C1, KAT7, MORF4L1, KDM2B, RBBP7, H3C13, RBBP8, KDM2A,
POLI, NCOR1, RNF2, CDK9, PARP1, SIN3A, XRCC5, LMNA, HDAC6, RBBP4, PRDM2, SRSF1, CHIA, HJURP, EP400, JARID2, TGFB1, RASSF1, KDM4D, CREB1, H2BC1, SUPT16H, SMARCC1, SMYD2, H1-3,
TFPI, SMC3, RAD50, CTNNB1, SATB1, ASF1A, E2F1, RNF8, NSD3, CD4, EZH1, CBX2, MLH1, NIPBL, BPTF, SETDB2, FOS, ZNF436, RNF168, PHF8, MYOD1, IGF2, SIRT7, CDPF1, HCFC1,
HIRA, ZNF44, STUB1, ZNF629, DNAH8, NUP153, ZNF763, ZNF501, H2BC17, H2AB1, KDM7A, AKT1, STAT3, CHEK1, CHEK2, SMYD3, ZNF569, KMT2D, XRCC4, HDAC5, PRDM9, TAF1, SMARCB1, AGO4, JAG2,
BAZ1A, H2BC5, H2BC26, LOC102723407, JUN, H2BC11, AREG, SUPT6H, FOXA1, H2BC15, H2BC3, H2BW1, H2BC18, H2BC12L, H2BW2, FBF1, H1-1, H2BC14, FBL, KAT6B, H2BC12, H2BK1, H2BC9, H2BC13, GATA1,
CCND1, AGO1, INS, POLR2A, HDAC10, SMC5, SPO11, HMGN1, RAD52, RING1, BAZ2A, HNRNPU, MTOR, TERT, SSRP1, HSPA4, PTEN, UBN1, DROSHA, DPPA3, IL6, TNF, LEMD3, DDB1, REST,
FZR1, HIF1A, NR4A1AS, PIK3CA, RUNX1, MYB, SMARCAD1, NUP98, BRCA2, WAPL, PHGDH, SERPINA2, HSP90AA1, HMGN2, MYCN, CLSTN1, MGMT, PAX6, SMARCC2, CDYL, PIK3CB, H1-5, CDK2, GATA4, PIK3CG,
MLLT3, HSP90AB1, CCNT1, AURKB, OGG1, ARID1A, BDNF, HMGN5, BCL2, IFNG, NR3C1, H3Y2, ZKSCAN7, ACTL6A, MACROH2A2, DUX4, PRR14, SUMO1, L3MBTL1, LIF, DNAJC5, KDM3B, NFKB1, AGO3, SRSF2,
GATA3, MSL3, ZMYND8, PRMT7, RUNX3, SNAI1, EXO1, CDK1, SPI1, CCNA2, EGFR, SMCHD1, CD8A, SRY, TASOR, PRDM1, CDC6, TOPBP1, DPPA4, CDKN2B, SMARCD3, TERF1, XRCC1, CDT1, DPY30,
NPM1, CABIN1, UBTF, CHD8, IDH1, CBX7, SUN1, PRMT6, CHAF1A, SLCO6A1, GADD45A, CTBP1, AGO2, WRN, MDM2, CENPC, TRRAP, CENPB, WDR82, CD34, HOXA7, EGR1, RB1, CDK4, WIZ,
RELA, BAZ1B, ZEB1, CDK6, PAXIP1, DAND5, IL1B, TAF3, KMT2B, HELLS, MAT2A, USF1, DPEP2, FOXA2, DDB2, ZBTB33, GTF2B, UTY, SIRT4, PIWIL2, DPPA2, JMJD6, BCL11B, BANF2, ASF1B,
RANBP2, CHD7, OXTR, KMT2E, FOXO1, INO80C, EGF, IDH2, CCNA1, IKZF1, SIRT3, SNRPN, CASP3, FMR1, NUTM1, ASCL1, NUCB1, CENPS-CORT, H1-10, ZMYND11, AICDA, SOX9, MBD1, SAFB, IL2,
SYNE1, SUPT5H, RPS6KA5, BRD7, EBF1, TPR, PPARG, RUNX2, ELP3, STAT1, DEK, RBPJ, MTA1, MEIS1, SMU1, IL4, CCNL2, BCL6, HAT1, MLLT1, LIN28A, KDM5D, RIOX1, SLBP, ISYNA1,
FUS, APEX1, PROM1, ASPH, PAX5, CEBPA, BPY2, PRDM14, IGF1, FUT4, PPARGC1A, PTPRC, ANP32E, BPY2B, BPY2C, HIC1, PCGF2, PBRM1, ATF7IP, CBX4, TOP2A, CUL4A, TRIM24, ESRRB, MEF2C,
MLLT10, SIRT5, LMO2, RAG2, PHF1, ETS1, ACTL6B, PHF10, GATA6, TNPO3, HOXA5, RARA, LIG4, MORC1, RNF40, PHF21A, KIT, CLOCK, RNF4, SMARCE1, TMPO, CDC45, DAZ1, HOXA10, RBL2,
ESCO1, ZPR1, RBM8A, GFI1, MYH14, H1-7, JMJD1C, NHEJ1, H1-6, H3-3B, POTEF, RARB, ING3, RUVBL2, FOXO3, HPRT1, ESCO2, CXCR4, TWIST1, CCND2, HNRNPC, AHCY, SUN2, FOXP3, KLF1,
RAD9A, SHH, PAX3, TBL1X, ZBED1, ARID1B, CDK7, SP100, SMARCD1, LRWD1, GLB1, TCHP, CETN3, ERBB2, IL10, GSTP1, RUVBL1, ZBTB7B, MEN1, ZSCAN4, IRF4, BARD1, ZMPSTE24, HNRNPDL, AEBP2,
SMAD3, SPPL3, BRD9, NEUROD1, SET, RAB6C, DMAP1, CCL2, BDP1, CETN1, TOP1, RSF1, SMC1A, RYBP, TGIF2LY, MSH2, EOMES, USP9Y, DAPK1, SRC, CDKN1C, MED12, TCF7L1, HLCS, MYOG,
PHF2, BRAF, DBF4, TICRR, YEATS4, NCAPD3, XPA, FN1, RASGRF1, UBE2I, BIRC5, BMP4, MTHFR, DHFR, HDGFL2, LEO1, EGLN2, SLC25A37, GSK3B, CENPT, ALKBH1, UHRF2, CKAP2, SMUG1, E2F6,
NR2E3, NTHL1, CD44, LARP1, PAICS, ZFX, ERCC1, NES, CD274, PRMT2, CLCF1, CDX2, CDKN3, ERCC3, KDM8, SUMO4, PHF19, DEFB1, ARID2, UBE3A, CXCL8, AFF1, LEF1, SETX, STAG2,
SRF, CCR5, ADNP, METTL3, RAG1, RELB, DNA2, DPF1, NUP93, NOTCH1, ZFP42, STAT5B, PRDM16, ACLY, MAF, ATRIP, CRYBG1, PADI4, GATA2, CEBPB, CDY2A, ABL1, PLPP7, SYNE2, TMC6,
MTA2, H1-8, SDHC, IFNB1, HRAS, SIN3B, IGF2R, SFRP1, RGPD2, CDA, CNGA1, ATXN7, CCNB1, PDS5A, SERPINB5, NCOA3, RELN, HIC2, STAT5A, MSH6, TCEA1, DGCR8, LEMD2, PARP2, H2AC4,
BCL2L1, SOX17, ACSS2, PPP1R12C, OLIG2, GADD45B, GFI1B, UIMC1, JAK2, SNAI2, KLF5, DONSON, MAPK3, HSFY1, NF1, BAX, PCGF1, SOX11, CDK8, PGR, CBX8, CRX, FANCM, BMAL1, H2AC11,
MECOM, KCNQ1, MMP9, GAD1, NCOR2, OTX2, HMGA2, INSRR, CDY1, XPO1, NEIL1, ANXA5, TSPY10, CRB2, CXCL1, FTO, RTF1, CETN2, H2AJ, NUP62, RBFOX3, TCEA2, MORC2, PPM1D, SMYD1,
TOP2B, SYCP3, OGT, SMAD2, MUS81, PDGFRA, HEXIM1, PML, CDKN1B, SAP30, SAP18, SATB2, BATF, TBL1XR1, PGK1, FGF4, FANCD2, ZFP57, E2F4, DLX5, NUP155, SETD3, SMAD4, ZEB2, ATAD2,
ADCY10, MT1H, DDX5, EWSR1, FEN1, IFNA1, TCEA3, SYNE4, CUX1, GFAP, E2F2, IWS1, HOXA11, HNRNPK, SALL4, SCAI, FOXD3, YAP1, CUL4B, BACH2, FOSB, TARDBP, IFI16, FRG1, IGF1R,
FHIT, CGAS, CENPI, ENY2, PPHLN1, PARG, NCOA6, PAX7, ATF3, REC8, CDK12, DNASE1, IRF1, DKK1, NEUROG1, METTL14, MTA3, RIOX2, PMEPA1, PLK1, NR5A2, FOXM1, SMARCAL1, MAZ, MSL2,
IL5, ARID4A, KLF2, CDC25A, TBX21, HOXA3, MIS18BP1, PNKP, PALB2, SOX1, USP7, DNAJB9, MEF2A, GATAD2A, PSMD5, MSH4, FGF13, PHRF1, NCOA2, BBOX1, FOXG1, NEUROG2, MEAF6, ERCC6, HNRNPA1,
MBTD1, CTLA4, BRD1, MSL1, PHC1, SMC4, PHF7, REL, TAL1, APLF, MBD5, TBX3, USP22, DLK1, TBX5, ACIN1, COIL, SOX10, ING1, BRD8, RTEL1, ERCC2, LOX, ZUP1, STAT6,
RBM15, BANP, PIK3C3, FBP1, CDV3, MAGEA1, TINF2, HDAC7, KDM4E, HBB, CDY2B, MAD2L2, NFATC2, LRIG3, MTF2, IL13, NRL, AKR1E2, SLC2A1, MTR, H2AC25, MAU2, TMPRSS11D, RECQL4, CDKN2C,
TAF7, SETD6, USF2, YTHDC1, CECR2, NUMA1, SOX3, DNTT, YEATS2, NRAS, NONO, FGF5, CSF2, DAZ2, AFF4, TWSG1, IL1A, LSM2, PIAS1, EGLN1, CDC7, WEE1, CXCL12, UTF1, ALKBH5,
CHML, NKX2-2, GLI1, FGF8, MITF, MCPH1, WNT5A, NASP, DAZL, CDH2, TTF1, SOCS3, MSH3, YIPF2, HMGA1, FGFR1, SOCS1, PTGS2, XPO5, STK24, BCL11A, CTBP2, VCY, MAGEA2, UBN2,
MMP11, BCL2L11, NAA60, VCY1B, SALL1, DPF3, TAF10, NGF, EYA1, MATR3, CD19, KAT14, TNP1, TLR4, CDH13, ATF7, PCDH11Y, CENPH, FOSL1, FKBP5, EPAS1, MRTFA, CDH17, TDRD9, ZNF143,
PRMT8, CENPN, ING5, SOD1, MEPCE, LRIG1, MCM3, COL1A1, IL3, APOBEC1, TBX2, MYF5, L3MBTL2, LDB2, TDP1, PIAS4, SGF29, RHOD, ZBTB16, EPRS1, SMAD7, NFE2L2, MMP10, IRF3, HOXA6,
ITGAM, ACSS1, WIF1, MMP2, DAZ3, PITX2, DDX3Y, AHCTF1, DKC1, CCNE1, KITLG, POU3F2, PRKACB, FOXP1, CYCS, ZNF274, TDRD3, TCF7L2, LEP, MYOCD, UBE2A, MCL1, B2M, MAGEA2B, PRKACG
